Organism: Rattus norvegicus
Source: Alliance of Genome Resources disease annotations
Evidence codes: IEA electronic annotation

Associated genes (3):
- Slc19a1 (solute carrier family 19 member 1): implicated via orthology, IEA based on folt-3 (Cel)
- Slc19a2 (solute carrier family 19 member 2): implicated via orthology, IEA based on folt-3 (Cel)
- Slc19a3 (solute carrier family 19 member 3): implicated via orthology, IEA based on SLC19A3 (Hsa), Slc19a3 (Mmu), folt-3 (Cel)

Disease: biotin-responsive basal ganglia disease
A basal ganglia disease that is characterized by recurrent subacute encephalopathy, has symptom confusion, has symptom seizure, has symptom ataxia, has symptom dystonia, has symptom supranuclear facial palsy, has symptom external ophthalmoplegia, and has symptom dysphagia.
Identifier: DOID:0050659
Synonyms: BBGD; BBTGD; biotin ganglia disease, biotin-thiamine responsive; biotin-thiamine-responsive basal ganglia disease; BTBGD; encephalopathy, thiamine-responsive
Parent terms: is a basal ganglia disease
